GLIS1 (GLIS family zinc finger 1) (part 1 of 7)
Homo sapiens, UniBind robust binding sites

Method: ChIP-seq peaks with a well-placed motif match, within 1000 bases of a transcription start site; from most of the collection's experiments

Genes with a site, most supported first (18408):
LINC01409, ENSG00000291215, ENSG00000225880, LINC01128, ENSG00000230021, FAM41C, ENSG00000283040, AL645608.2, SAMD11, NOC2L, PLEKHN1, ISG15, AL645608.1, AGRN, AL645608.5, C1orf159, LINC01342, TNFRSF18, SCNN1D, AL139287.1, TAS1R3, AURKAIP1, CCNL2, MRPL20-AS1, ANKRD65,
VWA1, LINC01770, MMP23B, SLC35E2B, NADK, GNB1, TMEM52, PRKCZ, FAAP20, SKI, MORN1, RER1, PEX10, AL139246.1, AL139246.4, ENSG00000238164, ENSG00000225931, PRXL2B, TTC34, ACTRT2, ENSG00000287828, ARHGEF16, MEGF6, TPRG1L, AL513320.1,
TP73, ENSG00000227589, SMIM1, LRRC47, CEP104, DFFB, C1orf174, LINC01134, KCNAB2, NPHP4, RPL22, GPR153, ACOT7, ESPN, MIR4252, PLEKHG5, ZBTB48, PHF13, KLHL21, CAMTA1, ENSG00000237436, AL359881.3, VAMP3, PER3, PARK7,
ERRFI1, ENSG00000238290, RERE, ENSG00000232912, ENO1, ENO1-AS1, RNU6-304P, MIR34AHG, LNCTAM34A, H6PD, SPSB1, LINC02606, SLC25A33, TMEM201, PIK3CD-AS2, ENSG00000280113, CTNNBIP1, LZIC, NMNAT1, AL357140.2, RBP7, UBE4B, PGAM1P11, KIF1B, PGD,
CENPS, CENPS-CORT, AL139424.1, AL354956.1, DFFA, PEX14, CASZ1, UBIAD1, DISP3, FBXO2, FBXO44, FBXO6, MAD2L2, AGTRAP, CLCN6, MTHFR, NPPB, RNU5E-4P, PLOD1, MFN2, AL096840.2, MIIP, MIR7846, VPS13D, PDPN,
PRDM2, KAZN, TMEM51, TMEM51-AS1, TMEM51-AS2, FHAD1, EFHD2, LOC124903852, DNAJC16, DDI2, PLEKHM2, SLC25A34, ENSG00000237938, HSPB7, FAM131C, EPHA2, ENSG00000227959, ARHGEF19, AL109627.1, CPLANE2, SZRD1, RNU1-1, AL137802.2, LINC01783, CROCCP2,
BX284668.6, ENSG00000290122, ENSG00000286898, SDHB, AL590644.1, ARHGEF10L, AL357509.1, ENSG00000280222, KLHDC7A, IFFO2, UBR4, EMC1-AS1, SLC66A1, AKR7A2, CAPZB, MICOS10, ENSG00000158747, MICOS10-DT, ENSG00000270136, HTR6, TMCO4, OTUD3, VWA5B1, LOC124903871, CAMK2N1,
ENSG00000289402, MUL1, FAM43B, SH2D5, AL663074.1, EIF4G3, AL031005.2, ECE1, LINC02596, RAP1GAP, LDLRAD2, ENSG00000283234, LINC00339, LINC01635, ENSG00000289694, CDC42, ENSG00000285752, MIR4418, ENSG00000279625, ZBTB40, EPHA8, EPHB2, TEX46, KDM1A, HTR1D,
ZNF436, ZNF436-AS1, E2F2, MDS2, ELOA, PITHD1, ELOA-AS1, LYPLA2, ENSG00000289835, GALE, PNRC2, IFNLR1, GRHL3, ENSG00000232298, STPG1, RCAN3, RPL26P8, AL445648.1, CLIC4, RUNX3, ENSG00000229162, AL445471.2, MIR4425, SYF2, AL031432.4,
ENSG00000284657, RSRP1, AL031432.3, RHCE, MACO1, LDLRAP1, MAN1C1, ENSG00000255054, PAQR7, STMN1, MIR3917, PAFAH2, EXTL1, PDIK1L, ZNF593, C1orf232, CNKSR1, CEP85, SH3BGRL3, UBXN11, CRYBG2, LIN28A, DHDDS, HMGN2, RPS6KA1,
ENSG00000289452, ARID1A, ENSG00000290006, ENSG00000289554, GPN2, NR0B2, KDF1, TRNP1, SLC9A1, WDTC1, ENSG00000224311, TMEM222, SYTL1, MAP3K6, FCN3, GPR3, WASF2, FAM76A, AL020997.5, SESN2, PHACTR4, TRNAU1AP, SNHG12, SNORA16A, GMEB1,
YTHDF2, Y_RNA, EPB41, TMEM200B, SRSF4, MECR, MATN1-AS1, LINC01778, SDC3, NKAIN1, FABP3, SERINC2, HCRTR1, ADGRB2, MIR4254, AL354919.2, SPOCD1, AL136115.3, TMEM39B, AL445248.1, TXLNA, CCDC28B, IQCC, ENSG00000224066, DCDC2B,
EIF3I, TMEM234, LCK, HDAC1, ENSG00000254553, ZBTB8B, RBBP4, TSLIG1, SYNC, AC114489.1, NHSL3, S100PBP, YARS1, FNDC5, HPCA, TMEM54, RNF19B, ENSG00000278966, Metazoa_SRP, AZIN2, TRIM62, PHC2, ENSG00000233246, GJB4, DLGAP3,
TMEM35B, ENSG00000284773, AGO4, AGO1, AGO3, AL139286.2, TEKT2, LOC100128093, ADPRS, TRAPPC3, MAP7D1, THRAP3, MNMIP1, EVA1B, OSCP1, GRIK3, ZC3H12A, LITATS1, MIR6732, MEAF6, RSPO1, CDCA8, MANEAL, YRDC, C1orf122,
MTF1, ENSG00000230955, INPP5B, SF3A3, POU3F1, MIR3659HG, RRAGC, RRAGC-DT, MYCBP, ENSG00000273637, AKIRIN1, NDUFS5, AL442071.2, PABPC4, HEYL, NT5C1A, BMP8B-AS1, BMP8B, LOC101929536, LOC130932201, LINC02811, MYCL, MFSD2A, ENSG00000228477, ZMPSTE24,
ENSG00000259943, COL9A2, ZFP69B, ZFP69B-DT, ZFP69, ZNF684, RIMS3, NFYC, ENSG00000272145, KCNQ4, CTPS1, SLFNL1, SCMH1, AC093151.8, ENSG00000204060, HIVEP3, ENSG00000287587, RIMKLA, PPIH, P3H1, C1orf50, ENSG00000283580, ERMAP, SVBP, ENSG00000288955,
ATP6V0CP4, SLC2A1, SLC2A1-DT, CFAP144, CDC20, CDC20-DT, ELOVL1, ENSG00000288772, MED8, SZT2, HYI, HYI-AS1, ENSG00000236200, ST3GAL3, IPO13, ENSG00000288573, DPH2, ATP6V0B, ENSG00000285649, B4GALT2, CCDC24, SLC6A9, ERI3-IT1, RNF220, KIF2C,
PLK3, RNU5E-6P, PTCH2, ENSG00000226499, EIF2B3, UROD, ZSWIM5, LINC01144, TOE1, MUTYH, TESK2, ENSG00000288208, MMACHC, CCDC163, PRDX1, MAST2, PIK3R3, POMGNT1, LURAP1, RAD54L, FAAH, MOB3C, EFCAB14, CYP4X1, CMPK1,
FOXD2, TRABD2B, SPATA6, AL391844.1, LOC105378710, CDKN2C, RNF11, TTC39A, EPS15, EPS15-AS1, LOC124900447, OSBPL9, NRDC, BTF3L4, ZFYVE9, RN7SL788P, CC2D1B, AL513218.2, ENSG00000224680, ORC1, PRPF38A, TUT4, ZYG11B, ECHDC2, SCP2,
ENSG00000264834, GLIS1, NDC1, IFT25, LRRC42, AL357673.2, CDCP2, MRPL37, CYB5R5, ACOT11, AC096536.3, USP24, LINC01767, PRKAA2, C8B, DAB1, OMA1, AL035411.3, MYSM1, JUN, LOC101926907, ENSG00000290013, LINC02777, ENSG00000237352, AL592431.1,
HSD52, HOOK1, CYP2J2, LINC01748, NFIA, PATJ, ENSG00000271200, USP1, DOCK7, DOCK7-DT, RPSAP65, LINC00466, FOXD3, FOXD3-AS1, MIR6068, ITGB3BP, EFCAB7, PGM1, CACHD1, RAVER2, JAK1, LINC01359, ENSG00000288804, AK4, DNAJC6,
ENSG00000290094, LEPR, LEPROT, PDE4B, SGIP1, DNAI4, MIER1, ENSG00000289394, SLC35D1, SERBP1, GNG12, GNG12-AS1, DEPDC1, DEPDC1-AS1, LRRC7, SRSF11, AL353771.1, ANKRD13C, ANKRD13C-DT, PTGER3, ZRANB2, ZRANB2-DT, ACADM, ENSG00000230863, AK5,
ZZZ3, USP33, MIGA1, RNA5SP21, NEXN, DNAJB4, AC103591.3, PTGFR, ENSG00000233008, TTLL7, PRKACB, ENSG00000271576, SAMD13, SPATA1, GNG5, ENSG00000289881, LPAR3, MCOLN2, MCOLN3, DNAI3, SYDE2, C1orf52, BCL10, ENSG00000223653, DDAH1,
AC092807.3, ZNHIT6, COL24A1, SH3GLB1, CLCA4-AS1, HS2ST1, SELENOF, PKN2, PKN2-AS1, LRRC8B, AL596214.1, LRRC8C, LRRC8C-DT, ENSG00000271949, LRRC8D, ENSG00000272931, ZNF326, BARHL2, ENSG00000225446, LINC02609, ZNF644, HFM1, CDC7, TGFBR3, EPHX4,
ENSG00000289483, BTBD8, GFI1, EVI5, LOC124900443, DIPK1A, ENSG00000289544, MTF2, TMED5, CCDC18, DR1, ENSG00000223745, FNBP1L, BCAR3, ENSG00000224093, GCLM, ARHGAP29-AS1, F3, ENSG00000288736, SLC44A3-AS1, SLC44A3, CNN3, RWDD3, RWDD3-DT, PTBP2,
DPYD, SNX7, ENSG00000280040, AGL, SLC35A3, AC118553.1, ENSG00000283761, SLC71A1, ENSG00000288826, DBT, ENSG00000230287, CDC14A, EXTL2, SLC30A7, S1PR1, ENSG00000225938, LINC01307, OLFM3, NTNG1, ENSG00000289612, SLC25A24, AL359258.2, ENSG00000280186, STXBP3, GPSM2,
AL356488.2, SCARNA2, CELSR2, PSRC1, MYBPHL, PSMA5, SYPL2, CYB561D1, AMPD2, CSF1, AHCYL1, STRIP1, LOC105378895, KCNC4, RBM15, CYMP, KCNA2, KCNA3, LRIF1, AL360270.3, CEPT1, DRAM2, CHI3L2, CIMAP3, OVGP1,
WDR77, ATP5PB, RAP1A, DDX20, LOC101928718, KCND3, LINC01750, CTTNBP2NL, ST7L, CAPZA1, MOV10, PPM1J, ENSG00000261595, ENSG00000224167, ENSG00000226419, AL390242.1, LRIG2, LRIG2-DT, MAGI3, RSBN1, AL137856.1, DCLRE1B, AP4B1, HIPK1, HIPK1-AS1,
SYT6, TRIM33, DENND2C, SIKE1, SYCP1, TSPAN2, NGF, SLC22A15, ATP1A1, ATP1A1-AS1, CD58, IGSF3, TTF2, CD101-AS1, TRIM45, MAN1A2, TENT5C, TENT5C-DT, AL359915.1, LINC01780, PHGDH, ZNF697, ENSG00000223804, ENSG00000290569, AC244453.2,
LINC02798, EMBP1, AL592494.2, ENSG00000290735, RNVU1-15, ENSG00000233586, AC246785.3, RNVU1-28, LINC01145, AC245014.1, NBPF20, RNVU1-31, PIAS3, LIX1L, LOC124904613, ENSG00000291242, PRKAB2, ENSG00000180867, AC242426.2, ACP6, GPHRB, NBPF11, RNVU1-1, RNU1-155P, RNVU1-2,
MIR6077, ENSG00000274020, ENSG00000285062, RNVU1-27, PDE4DIP, ENSG00000274265, ENSG00000289614, AC242842.1, ENSG00000284964, LINC00869, ENSG00000206828, LOC124904411, H3C13, H2BC21, BOLA1, VPS45, ENSG00000285184, PLEKHO1, ANP32E, APH1A, C1orf54, RPRD2, FALEC, ADAMTSL4, ENSG00000203804,
ENSG00000289457, RN7SL600P, MCL1, LOC107985203, ENSA, LOC112268239, ANXA9, C1orf56, CDC42SE1, SEMA6C, ENSG00000289288, LYSMD1, ENSG00000163156, VPS72, PSMD4, ZNF687, ZNF687-AS1, PI4KB, AL391069.3, SELENBP1, CGN, TUFT1, AL365436.2, SNX27, CELF3,
THEM4, S100A10, S100A5, S100A4, S100A3, S100A2, S100A16, S100A14, S100A1, S100A13, ILF2, NPR1, INTS3, GATAD2B, DENND4B, ENSG00000289935, SLC39A1, CREB3L4, AL358472.3, JTB, JTB-DT, RAB13, ENSG00000285641, TPM3, UBAP2L,
HAX1, ATP8B2, IL6R, IL6R-AS1, UBE2Q1, CHRNB2, LOC107985206, ADAR, KCNN3, PMVK, AL451085.1, PYGO2, ENSG00000271380, ENSG00000289103, ADAM15, EFNA4, EFNA4-EFNA3, EFNA3, DPM3, TRIM46, KRTCAP2, MTX1, GBA1, ENTREP3, SCAMP3,
CLK2, HCN3, RUSC1, DAP3, YY1AP1, GON4L, SYT11, RIT1, RXFP4, LAMTOR2, RAB25, LMNA, MEX3A, SLC25A44, BGLAP, TMEM79, SMG5, TSACC, CCT3, MIR9-1HG, MEF2D, BCAN, NES, CRABP2, METTL25B,
ISG20L2, PRCC, SH2D2A, NTRK1, LRRC71, ARHGEF11, ETV3, KIRREL1, ENSG00000226520, CD1D, SNHG28, LOC124904434, TAGLN2, IGSF9, PIGM, KCNJ10, IGSF8, PEA15, COPA, NCSTN, VANGL2, ITLN1, F11R, TSTD1, ENSG00000270149,
ENSG00000228917, PFDN2, NIT1, DEDD, USP21, AL590714.1, PPOX, ENSG00000290115, B4GALT3, SDHC, AL592295.4, AL592295.5, AL831711.1, HSPA6, DUSP12, ENSG00000227243, LRRC52, MGST3, ALDH9A1, ENSG00000215838, AL358115.1, FAM78B, POGK, TADA1, MAEL,
ILDR2, POU2F1, ENSG00000272205, CD247, AL359962.3, MPZL1, MPC2, DCAF6, SFT2D2, ATP1B1, F5, VAMP4, DNM3, SUCO, PRDX6, PRDX6-AS1, KLHL20, DARS2, CENPL, ZBTB37, GAS5, RC3H1, RC3H1-DT, RABGAP1L, RABGAP1L-DT,
CACYBP, LOC105371622, MRPS14, KIAA0040, RASAL2, RASAL2-AS1, C1orf220, ENSG00000273062, FAM20B, ABL2, AXDND1, FAM163A, TOR1AIP1, AL353708.3, QSOX1, LHX4, ENSG00000230124, XPR1, KIAA1614, IER5, ENSG00000289589, GLUL, RGS16, RGS8, NPL,
RGL1, ARPC5, TSEN15, C1orf21, C1orf21-DT, ENSG00000285847, ENSG00000286378, NIBAN1, RNF2, HMCN1, TPR, ODR4, PTGS2, ENSG00000273129, RO60, UCHL5, GLRX2, ZBTB41, ENSG00000290127, DENND1B, C1orf53, LHX9, DDX59, DDX59-AS1, INAVA,
KIF21B, AL358473.1, TMEM9, TNNT2, ENSG00000286600, PHLDA3, NAV1, MIR5191, ENSG00000235121, SHISA4, ELF3, ARL8A, LGR6, PPP1R12B, SYT2, ENSG00000228288, AC098934.4, ENSG00000214796, ACTG1P25, ENSG00000291234, KLHL12, ADIPOR1, PPFIA4, ADORA1, ENSG00000234775,
MYBPH, LINC01353, ENSG00000288925, BTG2, BTG2-DT, SNRPE, LINC00303, AL592146.2, AL592146.1, ETNK2, ERLNC1, PLEKHA6, ENSG00000226330, PPP1R15B, ENSG00000288934, PIK3C2B, MDM4, NFASC, AC096675.1, DSTYK, TMCC2, NUAK2, MIR135B, BLACAT1, CDK18,
SLC60A1, ELK4, SLC45A3, NUCKS1, RAB29, AC119673.1, SLC41A1, ENSG00000286619, AVPR1B, AVPR1B-DT, RUMY1, SRGAP2, IKBKE, AC244034.2, EIF2D, DYRK3, DYRK3-AS1, YOD1, PFKFB2, CD55, CR2, CR1L, CD46P1, ENSG00000287046, LAMB3,
G0S2, UTP25, SYT14, ENSG00000203706, HHAT, KCNH1, ENSG00000234233, RCOR3, LINC02608, PPP2R5A, PACC1, NENF, LOC105372906, AC092803.1, AC092803.4, ATF3, ENSG00000237980, BATF3, FLVCR1, FLVCR1-DT, VASH2, ANGEL2, PTPN14, CENPF, TGFB2,
ENSG00000232480, LYPLAL1, LYPLAL1-DT, SLC30A10, IARS2, MARK1, MTARC2, MTARC1, ENSG00000286231, ENSG00000221571, LOC124900455, HLX, HLX-AS1, ENSG00000289142, DUSP10, AL513314.1, MIA3, AL929091.1, TLR5, SUSD4, SEPTIN7P13, ENSG00000291068, DEGS1, WDR26, DNAH14,
ENAH, ENSG00000289602, LOC102723834, AC099066.1, EPHX1, TMEM63A, PYCR2, ENSG00000255835, LEFTY2, LINC01703, ACBD3, LIN9, PARP1, STUM, ITPKB, LOC124904530, PSEN2, ENSG00000288674, COQ8A, CDC42BPA, ENSG00000278180, ZNF678, SNAP47, JMJD4, LOC105373289,
MRPL55, IBA57, TRIM11, AL139288.1, RNF187, ENSG00000279306, RNA5SP18, RHOU, CCSAP, RN7SKP276, ABCB10, URB2, TAF5L, PGBD5, LOC124904544, COG2, TTC13, ARV1, FAM89A, TRIM67, ENSG00000287450, DISC1, AL353052.1, SIPA1L2, PCNX2,
ENSG00000251508, RNU4-77P, SLC35F3, LOC124904553, COA6, COA6-AS1, AL161640.1, ARID4B, GGPS1, TBCE, B3GALNT2, GNG4, LYST, GPR137B, ERO1B, EDARADD, LGALS8, LGALS8-AS1, AL359259.1, RYR2, CHRM3, FMN2, RGS7, LOC124904601, AL359764.2,
FH, OPN3, CHML, AL133390.1, EXO1, ENSG00000288723, ENSG00000213026, MAP1LC3C, ENSG00000277099, PLD5, SDCCAG8, CEP170, AKT3, ZBTB18, ENSG00000289055, ADSS2, COX20, BX323046.2, HNRNPU, BX323046.1, DRC8, ENSG00000272195, KIF26B-AS1, TFB2M, CNST,
AHCTF1, ZNF670-ZNF695, ZNF670, ZNF496, TRIM58, ENSG00000226191, ENSG00000289367, SH3BP5L, MIR3124, ZNF672, ZMYND11, DIP2C-AS1, DIP2C, LARP4B, WDR37, PFKP, ENSG00000289882, KLF6, ENSG00000288755, AC022535.1, NET1, LOC105376380, LOC105376381, TASOR2, GDI2,
AL596094.1, FBH1, ANKRD16, IL15RA, PFKFB3, PRKCQ, PRKCQ-AS1, SFMBT2, ENSG00000278982, ITIH5, TAF3, AL390294.1, GATA3-AS1, CELF2, USP6NL, USP6NL-AS1, PROSER2, ENSG00000289920, UPF2, DHTKD1, SEC61A2, CCDC3, OPTN, ENSG00000289266, PHYH,
BEND7, ENSG00000227175, PRPF18, FAM107B, CDNF, HSPA14, MSANTD7, SUV39H2, ENSG00000272853, MEIG1, ACBD7, RPP38, RPP38-DT, NMT2, FAM171A1, ITGA8, MINDY3, PTER, C1QL3, AL353576.1, RSU1, LOC105376435, TRDMT1, ST8SIA6, HACD1,
STAM, STAM-DT, CACNB2, ARL5B, PLXDC2, LOC124902388, NEBL, ENSG00000231920, MIR1915HG, MIR1915, MLLT10, DNAJC1, ENSG00000279631, AL158211.3, LOC124902392, PIP4K2A, ARMC3, MSRB2, ENSG00000286924, PTF1A, C10orf67, C10orf67-AS1, OTUD1, AL512603.2, KIAA1217,
AL356113.1, ENSG00000279029, ARHGAP21, MYO3A, ABI1, ANKRD26, MASTL, YME1L1, ACBD5, ENSG00000215409, ODAD2, WAC, ENSG00000254635, SVIL-AS1, LOC105376473, SVIL, JCAD, MAP3K8, ENSG00000289874, AL359532.1, ZNF438, AL359546.1, ZEB1, ZEB1-AS1, LOC124906892,
ENSG00000289412, ARHGAP12, RPS4XP11, EPC1, ENSG00000233825, ITGB1, ITGB1-DT, PARD3, CUL2, CREM, AL392046.1, CCNY, ENSG00000271335, ZNF248, ENSG00000236514, ZNF25, ZNF25-DT, ZNF33A, LINC00839, ZNF33B, LOC105378268, ENSG00000259869, RASGEF1A, HNRNPF, ENSG00000230555,
ZNF239, ZNF485, CAP1P2, RASSF4, TMEM72-AS1, AL353801.3, DEPP1, ALOX5, MARCHF8, ZFAND4, NCOA4, BMS1P1, ZNF488, AL591684.1, ENSG00000226964, MAPK8, ARHGAP22, AC060234.1, MIR4294, VSTM4, C10orf71, ERCC6, C10orf53, OGDHL, WASHC2A,
WASHC2EP, SGMS1, ENSG00000226200, ASAH2B, AL589794.2, PRKG1, DKK1, PRKG1-AS1, IPMK, UBE2D1, TFAM, BICC1, FAM13C, SLC16A9, ANK3, CDK1, RHOBTB1, LOC107984236, LINC00845, CABCOCO1, ARID5B, ZNF365, ENSG00000285837, LOC283045, ADO,
EGR2, NRBF2, JMJD1C, JMJD1C-AS1, SIRT1, ATOH7, ENSG00000234102, HNRNPH3, PBLD, RUFY2, DNA2, TET1, ENSG00000213025, STOX1, DDX50, KIFBP, TACR2, NEUROG3, LOC101929021, FAM241B, COL13A1, SAR1A, PPA1, LRRC20, PALD1,
ADAMTS14, SGPL1, ENSG00000289738, PCBD1, SLC29A3, CDH23, PSAP, ENSG00000289592, CHST3, ASCC1, ANAPC16, DDIT4, DDIT4-AS1, MICU1, DNAJC9, DNAJC9-AS1, ANXA7, PPP3CB, PPP3CB-AS1, USP54, AC073389.1, BMS1P4-AGAP5, GLUD1P3, BMS1P4, ENSG00000290737,
SEC24C, LOC124902453, POFUT4, ENSG00000279689, ZSWIM8, ZSWIM8-AS1, NDST2, ENSG00000272916, PLAU, ADK, AP3M1, ENSG00000213525, KAT6B, DUSP13B, SAMD8, VDAC2, ENSG00000278992, ENSG00000225652, KCNMA1, RN7SL284P, DLG5, ENSG00000233871, AC012560.1, PPIF, AL133481.1,
ZCCHC24, AL512662.2, ENSG00000235924, PRXL2A, TSPAN14, GRID1-AS2, GRID1, AL844892.2, LDB3, BMPR1A, AC067750.1, ENSG00000271880, AL136982.7, ENSG00000272734, GLUD1, SHLD2, AL157893.2, NUTM2A-AS1, LINC00863, MINPP1, ENSG00000286445, AL138767.1, PAPSS2, ATAD1, CFL1P1,
ANKRD22, FAS, ACTA2, ENSG00000275693, CH25H, LIPA, IFIT3, PANK1, PANK1-AS1, KIF20B, AL157400.3, HTR7, PCGF5, TNKS2, TNKS2-DT, FGFBP3, FGFBP3-AS1, CPEB3, MARCHF5, IDE, KIF11, HHEX, CYP26A1, MYOF, CEP55,
SLC35G1, PLCE1, NOC3L, TBC1D12, HELLS, PAWRP1, PDLIM1, SORBS1, ALDH18A1, CCNJ, PIK3AP1, LCOR, LOC112268065, ARHGAP19, ARHGAP19-SLIT1, FRAT1, FRAT2, ENSG00000225850, ZDHHC16, EXOSC1, MMS19, UBTD1, C10orf62, MORN4, PI4K2A,
AVPI1, SFRP5, R3HCC1L, HPS1, HPS1-AS1, ENSG00000289758, CNNM1, ENTPD7, AL133353.1, COX15, CUTC, ENSG00000285932, DNMBP, CHUK, ENSG00000227492, SCD, ENSG00000231188, OLMALINC, ENSG00000289301, HIF1AN, PAX2, SEMA4G, AL133215.1, MRPL43, TWNK,
SFXN3, KAZALD1, KAZALD1-DT, TLX1, TLX1NB, LBX1, LBX1-AS1, BTRC, POLL, DPCD, MIR3158-1, MIR3158-2, AC010789.2, FGF8, OGA, KCNIP2, HPS6, PPRC1, NOLC1, PITX3, NFKB2, PSD, CUEDC2, C10orf95, C10orf95-AS1,
SUFU, TRIM8, ARL3, SFXN2, ENSG00000166272, NT5C2, INA, PCGF6, CALHM2, ENSG00000234699, CALHM3, NEURL1, NEURL1-AS1, ENSG00000289972, SH3PXD2A, STN1, ENSG00000289744, LOC102724351, SLK, COL17A1, SFR1, CFAP43, GSTO1, GSTO2, ITPRIP,
XPNPEP1, ADD3, ADD3-AS1, MXI1, SMNDC1, LOC105378482, SMC3, PDCD4, ENSG00000203497, SHOC2, BBIP1, ADRA2A, ZDHHC6, VTI1A, TCF7L2, CASP7, MIR4483, NHLRC2, DCLRE1A, CCDC186, MIR2110, VWA2, ATRNL1, GFRA1, LOC107984273,
SHTN1, AC023283.1, PDZD8, EMX2, FAM204A, LINC00867, CACUL1, NANOS1, LINC03036, EIF3A, ENSG00000289126, SFXN4, PRDX3, ENSG00000228485, TIAL1, INPP5F, MCMBP, PLPP4, WDR11, WDR11-DT, FGFR2, ATE1, ENSG00000226864, NSMCE4A, AC063960.1,
TACC2, PLEKHA1, CUZD1, FAM24B, C10orf88B, PSTK, IKZF5, ACADSB, HMX3, HMX2, BUB3, AL357127.1, CHST15, OAT, NKX1-2, LHPP, EEF1AKMT2, ENSG00000258539, ABRAXAS2, CTBP2, AL157888.1, EDRF1, EDRF1-DT, AL158835.2, BCCIP,
UROS, FANK1, AL589787.2, DOCK1, INSYN2A, MKI67, GLRX3, PPP2R2D, JAKMIP3, DPYSL4, ENSG00000235010, STK32C, LRRC27, ENSG00000229081, INPP5A, NKX6-2, CFAP46, ENSG00000256925, ADGRA1, UTF1, ADAM8, TUBGCP2, ZNF511, ZNF511-PRAP1, ECHS1,
AL360181.4, PAOX, MTG1, CYP2E1, ENSG00000213543, SCGB1C1, SIRT3, PSMD13, PGGHG, AC136475.3, IFITM5, B4GALNT4, PKP3, ANO9, PTDSS2, RNH1, HRAS, LMNTD2-AS1, RASSF7, LMNTD2, MIR210, MIR210HG, PHRF1, CDHR5, TMEM80,
AP006621.4, TALDO1, GATD1, SLC25A22, PANO1, PIDD1, PNPLA2, CRACR2B, CD151, AP006621.1, TSPAN4, CHID1, AP2A2, LINC02688, TOLLIP, TOLLIP-DT, ENSG00000285985, BRSK2, DUSP8, KRTAP5-1, KRTAP5-3, KRTAP5-4, KRTAP5-5, IGF2, AC132217.2,
INS-IGF2, INS, CD81, CD81-AS1, TSSC4, AC124057.1, KCNQ1, TRPM5, KCNQ1OT1, COX6CP18, SLC67A1, SLC67A1-AS, PHLDA2, NAP1L4, CARS1, ENSG00000236710, OSBPL5, AC108448.1, ZNF195, FAM86GP, ART5, PGAP2, RHOG, STIM1, STIM1-AS1,
AC090587.2, TRIM21, ENSG00000291144, TRIM68, TRIM6, TRIM6-TRIM34, CCKBR, LOC124902623, SMPD1, APBB1, TRIM3, RRP8, ILK, AC091564.2, TAF10, TPP1, AC091564.6, SYT9, PPFIBP2, SYT9-AS1, LOC283299, TUB, LMO1, STK33, TRIM66,
RPL27A, DENND2B, AKIP1, TMEM9B, ENSG00000254860, DENND5A, TMEM41B, ZNF143, ZNF143-AS1, WEE1, ENSG00000289518, SWAP70, LINC02709, SBF2, AMPD3, RNF141, IRAG1-AS1, IRAG1, CTR9, EIF4G2, LOC101928053, ENSG00000289919, GALNT18-AS1, USP47, AC124276.1,
TEAD1, BTBD10, AC021269.3, FAR1, ENSG00000254791, RRAS2, PDE3B, CYP2R1, CALCP, C11orf58, PLEKHA7, ENSG00000290957, PIK3C2A, NUCB2, NCR3LG1, AC124798.2, KCNJ11, USH1C, OTOG, KCNC1, SAAL1, ENSG00000255254, HPS5, GTF2H1, LDHA,
LDHC, TSG101, ENSG00000289499, UEVLD, SPTY2D1, TMEM86A, PTPN5, ZDHHC13, E2F8, NAV2-AS4, NAV2, ENSG00000270607, HTATIP2, PRMT3, NELL1, ENSG00000171714, FANCF, GAS2, SVIP, AC006299.1, CCDC34, LGR4, BDNF, KIF18A, METTL15,
KCNA4, ARL14EP, ARL14EP-DT, MPPED2, PAX6, WT1-AS, WT1, ENSG00000278822, ENSG00000273677, EIF3M, PRRG4, TCP11L1, CSTF3, CSTF3-DT, HIPK3, KIAA1549L, CD59, CAPRIN1, LOC101929918, NAT10, CAT, PDHX, APIP, CD44, CD44-DT,
ENSG00000255443, SLC1A2, SLC1A2-AS2, PAMR1, COMMD9, RAG1, TRAF6, ENSG00000280331, IFTAP, RAG2, API5, TTC17, AC087276.2, HSD17B12, ACCS, EXT2, CD82, TSPAN18, TP53I11, ENSG00000254427, LINC02716, SLC35C1, PEX16, LARGE2, PHF21A,
ENSG00000289990, ENSG00000255007, DGKZ, MDK, CHRM4, AMBRA1, ZNF408, ARHGAP1, CKAP5, LRP4-AS1, ARFGAP2, PACSIN3, DDB2, NR1H3, MADD, SLC39A13, SLC39A13-AS1, PTPMT1, KBTBD4, NDUFS3, KF459542.1, PTPRJ, MIR3161, LRRC55, CNOT12,
RTN4RL2, AP002893.1, SLC43A1, UBE2L6, CLP1, MED19, TMX2, TMX2-CTNND1, ZFP91, ENSG00000255073, AP001652.1, DTX4, LINC02739, ENSG00000255139, OSBP, PATL1, STX3, TMEM109, TMEM109-DT, VPS37C, TKFC, DDB1, TMEM138, CYB561A3, CPSF7,
SDHAF2, ENSG00000256591, LRRC10B, MIR4488, AP003559.1, SYT7, DAGLA, MYRF, FADS2, FADS1, FADS3, RAB3IL1, BEST1, INCENP, AP002793.1, SCGB2A1, SCGB1D2, ASRGL1, AP003306.2, AP001363.1, AP001363.2, EEF1G, ENSG00000289562, TUT1, ENSG00000255508,
MTA2, ROM1, EML3, B3GAT3, GANAB, INTS5, SNORA57, CSKMT, ENSG00000255432, C11orf98, LBHD1, UQCC3, UBXN1, BSCL2, GNG3, HNRNPUL2, HNRNPUL2-BSCL2, ZBTB3, TMEM223, MIR6514, NXF1, STX5, STX5-DT, TEX54, WDR74,
RNU2-2, SLC3A2, PLAAT4, RTN3, ZFTA, SPINDOC, RCOR2, NAA40, COX8A, ENSG00000256100, FLRT1, AP000721.2, MACROD1, TRPT1, NUDT22, DNAJC4, VEGFB, AP001453.1, FKBP2, LOC114841035, PLCB3, BAD, GPR137, ESRRA, MIR7155,
RPS6KA4, LINC02724, NRXN2, RASGRP2, SF1, ENSG00000269038, MAP4K2, MEN1, EHD1, MIR194-2HG, PPP2R5B, GPHA2, ARL2, ARL2-SNX15, SAC3D1, VPS51, ZNHIT2, AP003068.3, ENSG00000278952, SYVN1, CAPN1, CAPN1-AS1, CDC42EP2, LOC105369344, DPF2,
TIGD3, ENSG00000289231, SLC25A45, ENSG00000275948, ENSG00000289259, ENSG00000289883, LTBP3, ZNRD2, ENSG00000260233, KCNK7, MAP3K11, MIR4690, RELA, RELA-DT, KAT5, RNASEH2C, AP5B1, MUS81, CFL1, EFEMP2, FOSL1, DRAP1, C11orf68, BANF1, EIF1AD,
SF3B2, PACS1, ENSG00000254855, RAB1B, CNIH2, ENSG00000245156, AP001107.2, YIF1A, AP001107.3, ENSG00000289560, RIN1, B4GAT1, SLC29A2, AP001107.5, MRPL11, PELI3, ZDHHC24, ACTN3, CCS, CCDC87, RBM4, RBM4B, SPTBN2, TOP6BL, RCE1,
LRFN4, C11orf86, SYT12, MIR6860, KDM2A, GRK2, ANKRD13D, SSH3, AP001885.2, CLCF1, ENSG00000256514, AP003419.3, RAD9A, PPP1CA, CORO1B, PITPNM1, NDUFV1, NDUFV1-DT, NUDT8, ACY3, FAM86C2P, UNC93B1, ALDH3B1, MIR7113, TCIRG1,
AP002807.1, CHKA, ENSG00000255236, KMT5B, LRP5, PPP6R3, IGHMBP2, MRPL21, LTO1, ANO1, AP003555.2, FADD, PPFIA1, ENSG00000289074, CTTN, ENSG00000246889, SHANK2, DHCR7, DHCR7-DT, KRTAP5-8, KRTAP5-10, AP000867.5, ALG1L9P, NUMA1, LRRC51,
LRTOMT, LAMTOR1, MIR139, PDE2A, PDE2A-AS1, ARAP1-AS2, ARAP1, STARD10, ENSG00000285693, ATG16L2, FCHSD2, P2RY6, ARHGEF17, RELT, FAM168A, UCP2, AP003717.4, C2CD3, PPME1, PGM2L1, AP001372.1, AP001085.1, LIPT2, LIPT2-AS1, ENSG00000279353,
SPCS2, XRRA1, NEU3, ENSG00000255136, TPBGL, ARRB1, GDPD5, SERPINH1, MAP6, DGAT2, DGAT2-DT, UVRAG, ENSG00000255507, THAP12, GVQW3, LRRC32-AS1, AP001189.3, AP003119.1, TSKU, TSKU-AS1, ACER3, CAPN5, MYO7A, PAK1, AP003680.1,
RSF1, AAMDC, INTS4, KCTD14, NDUFC2, NDUFC2-KCTD14, GAB2, NARS2, MIR5579, TENM4, FAM181B, PRCP, RAB30, RAB30-DT, ANKRD42, ANKRD42-DT, CREBZF, SYTL2, PICALM, ENSG00000254699, EED, ENSG00000288809, AP003059.2, PRSS23, FZD4-DT,
TMEM135, CTSC, LOC101929174, NAALAD2, CEP295, FUT4, AMOTL1, CWC15, KDM4D, ENDOD1, SESN3, ENSG00000245552, FAM76B, CEP57, MIR1260B, CCDC82, JRKL, ARHGAP42, ARHGAP42-AS1, PGR, ENSG00000282728, CEP126, YAP1, YAP1-DT, BIRC3,
BIRC2, ENSG00000288833, TMEM123, TMEM123-DT, WTAPP1, PDGFD, GRIA4, MSANTD4, AASDHPPT, KBTBD3, ELMOD1, SLN, SLC35F2, RAB39A, CUL5, AP003307.1, C11orf65, POGLUT3, EXPH5, RDX, FDX1, ARHGAP20, LAYN, PPP2R1B, ALG9,
C11orf52, DIXDC1, PIH1D2, NKAPD1, TIMM8B, SDHD, ENSG00000255292, PTS, LINC02762, NCAM1, DRD2, HTR3B, ZBTB16, ENSG00000252870, CADM1, RPL12P46, AP003174.1, ENSG00000256717, ENSG00000279771, LINC02703, BUD13, BUD13-DT, ENSG00000235910, SIK3, AP000936.1,
PAFAH1B2, ENSG00000254678, SIDT2, TAGLN, PCSK7, RNF214, BACE1, CEP164, AP000892.1, DSCAML1, AP000757.2, FXYD2, FXYD6-AS1, IL10RA, SCN4B, MPZL3, UBE4A, TMEM25, TTC36-AS1, IFT46, ARCN1, PHLDB1, ENSG00000255239, DDX6, AP004609.3,
AP004609.1, BCL9L, CENATAC, ENSG00000255121, RPS25, TRAPPC4, ENSG00000283704, HYOU1, VPS11, LOC124902769, HMBS, H2AX, DPAGT1, ABCG4, NLRX1, NHERF4, CBL, MCAM, USP2-AS1, USP2, ENSG00000289553, NECTIN1, AP001360.1, TLCD5, ARHGEF12,
GRIK4, TBCEL, ENSG00000271022, SORL1, SORL1-AS1, AP002762.3, JHY, HSPA8, AP000926.2, LOC124900305, GRAMD1B, ZNF202, ENSG00000290080, FYRD1, SPA17, SIAE, ESAM, ESAM-AS1, MSANTD2, MSANTD2-AS1, ROBO3, SLC37A2, ENSG00000149557, LOC403312, STT3A,
CHEK1, ENSG00000288907, HYLS1, ENSG00000255027, CDON, AP001893.3, FOXRED1, SRPRA, TIRAP, DCPS, TIRAP-AS1, ST3GAL4, ENSG00000257271, FLI1, KCNJ5, KCNJ5-AS1, ARHGAP32, BARX2, ENSG00000289223, NFRKB, PRDM10, PRDM10-DT, APLP2, ZBTB44-DT, ZBTB44,
ADAMTS8, ADAMTS15, SNX19, AP000911.1, ACAD8, THYN1, GLB1L2, B3GAT1, B3GAT1-DT, AP004550.1, SLC6A12-AS1, B4GALNT3, NINJ2, NINJ2-AS1, RAD52, ERC1, AC004803.1, CACNA2D4, DCP1B, AC005342.1, ENSG00000151067, FKBP4, ITFG2-AS1, NRIP2, FOXM1,
RHNO1, TULP3, TEAD4, AC125807.2, TSPAN9, AC005865.2, ENSG00000291189, PRMT8, THCAT155, CRACR2A, ENSG00000283138, TIGAR, FGF23, DYRK4, ENSG00000272921, KCNA6, KCNA1, AC005906.2, AC006063.4, KCNA5, ANO2, VWF, CD9, TNFRSF1A, SCNN1A,
LTBR, VAMP1, GAPDH, ENSG00000255966, CHD4, ENSG00000285238, LPAR5, ING4, AC125494.1, ZNF384, ENSG00000289303, PIANP, COPS7A, ENSG00000288814, MLF2, TPI1, LRRC23, ENSG00000111671, RPL13P5, ENO2, ATN1, U47924.1, EMG1, PHB2, ENSG00000290146,
LPCAT3, C1RL, C1RL-AS1, CLSTN3, AC018653.3, PEX5, FOXJ2, NECAP1, ENSG00000279865, FAM66C, FAM86FP, AC092745.5, PHC1, AC006581.2, M6PR, LINC00612, A2M-AS1, ENSG00000214826, LOC374443, LOC105369728, ENSG00000291107, LINC02470, GABARAPL1, MAGOHB, SMIM10L1,
AC134349.1, IQSEC3P2, MANSC1, DUSP16, GPR19, CDKN1B, GPRC5A, FAM234B, AC022276.1, ATF7IP, ENSG00000244573, ENSG00000290040, RERG, MGST1, PLEKHA5, AEBP2, ENSG00000256879, PYROXD1, LDHB, ENSG00000285854, KCNJ8, CMAS, ST8SIA1, ETNK1, ETNK1-DT,
LINC02955, SOX5, DNAI7, ETFRF1, KRAS, AC087239.1, ENSG00000289928, LMNTD1, SSPN, AC022509.4, ITPR2, FGFR1OP2, TM7SF3, STK38L, BMAL2, MRPS35, ENSG00000256377, KLHL42, MANSC4, AC009511.2, PTHLH, CCDC91, AC022364.1, FAR2, TMTC1,
IPO8, AC012673.1, LINC00941, DDX11, DDX11-AS1, ENSG00000291250, SINHCAF, FLJ13224, LINC02387, AMN1, AMN1-AS1, RPLP2P4, RESF1, ENSG00000255760, BICD1, BICD1-AS1, FGD4, DNM1L, YARS2, AC087588.3, ALG10, KIF21A, LRRK2, LINC01779, CNTN1,
AC090630.1, GXYLT1, YAF2, PPHLN1, ZCRB1, PRICKLE1, TWF1, TMEM117, NELL2, DBX2, ENSG00000257319, PLEKHA8P1, ANO6, ENSG00000273015, SLC38A1, SLC38A2, SLC38A2-AS1, SLC38A4-AS1, AC025031.4, SLC38A4, AC008083.3, RPAP3, ENSG00000257433, RAPGEF3, SLC48A1,
AC004241.4, HDAC7, VDR, AC121338.2, COL2A1, ENSG00000257985, AC004801.5, SENP1, PFKM, ASB8, CCDC184, ZNF641, AC090115.1, CCNT1, CACNB3, RND1, DRC2, RPL32P27, WNT1, DDN, KMT2D, TUBA1B, ENSG00000258017, TUBA1C, ENSG00000258101
